Organism: Mus musculus
Source: Alliance of Genome Resources curated wild-type expression
Aspect: anatomical structure

Genes expressed here (37):
- Alcam (activated leukocyte cell adhesion molecule): (TS21, RNA in situ) PMID:12799069
- Aldh1a1 (aldehyde dehydrogenase family 1, subfamily A1): (TS24, RNA in situ) PMID:11744377
- Bmp2 (bone morphogenetic protein 2): (TS21, RNA in situ) PMID:15136142
- Bmp4 (bone morphogenetic protein 4): (TS21, RNA in situ) PMID:7577436
- Bmpr1a (bone morphogenetic protein receptor, type 1A): (TS22, RNA in situ) PMID:21034733
- Bmpr1b (bone morphogenetic protein receptor, type 1B): (TS22, RNA in situ) PMID:21034733; (TS21, RNA in situ) PMID:21034733
- Cdkn1a (cyclin dependent kinase inhibitor 1A): (TS21, RNA in situ) PMID:15136142
- Crabp2 (cellular retinoic acid binding protein II): (TS22, RNA in situ) PMID:1663469
- Dact2 (dishevelled-binding antagonist of beta-catenin 2): (TS22, immunohistochemistry) PMID:23349981; (TS21, immunohistochemistry) PMID:23349981
- Dlx2 (distal-less homeobox 2): (TS21, RNA in situ) PMID:11180832
- Dlx3 (distal-less homeobox 3): (TS21, RNA in situ) PMID:11180832
- Dlx5 (distal-less homeobox 5): (TS21, RNA in situ) PMID:14654219; (TS22, RNA in situ) PMID:14654219; 1 more
- Edar (ectodysplasin-A receptor): (TS21, RNA in situ) PMID:15136142
- Fgf4 (fibroblast growth factor 4): (TS21, RNA in situ) PMID:15136142
- Gas1 (growth arrest specific 1): (TS23, RNA in situ) PMID:34796774
- Grem1 (gremlin 1, DAN family BMP antagonist): (TS21, RNA in situ) PMID:22302143
- Hhip (Hedgehog-interacting protein): (TS23, RNA in situ) PMID:34353359
- Irf6 (interferon regulatory factor 6): (TS21, RNA in situ) PMID:20424325; (TS21, RNA in situ) PMID:16245336
- Irx1 (Iroquois homeobox 1): (TS22, RNA in situ) PMID:11714685
- Itgb5 (integrin beta 5): (TS21, RNA in situ) PMID:7848840
- Jup (junction plakoglobin): (TS22, immunohistochemistry) PMID:11878758
- Kctd1 (potassium channel tetramerisation domain containing 1): (TS25, RNA in situ) PMID:33460639
- Msx2 (msh homeobox 2): (TS21, RNA in situ) PMID:7577436
- Pgk1 (phosphoglycerate kinase 1): (TS23, RNA in situ) PMID:18228199
- Pitx2 (paired-like homeodomain transcription factor 2): (TS21, immunohistochemistry) PMID:10822271; (TS26, RNA in situ) PMID:18082678
- Ptch1 (patched 1): (TS21, RNA in situ) PMID:9655803; (TS23, RNA in situ) PMID:34353359
- Ptch2 (patched 2): (TS23, RNA in situ) PMID:34353359
- Runx1 (runt related transcription factor 1): (TS21, RNA in situ) PMID:14516670; (TS21, RNA in situ) PMID:15136142; 3 more
- Shh (sonic hedgehog signaling molecule): (TS23, RNA in situ) PMID:34353359
- Slc26a2 (solute carrier family 26 (sulfate transporter), member 2): (TS26, RNA in situ) PMID:39508796
- Slitrk6 (SLIT and NTRK-like family, member 6): (TS21, RNA in situ) PMID:14643680
- Sost (sclerostin): (TS28, RNA in situ) PMID:38274045
- Sox2 (SRY (sex determining region Y)-box 2): (TS23, immunohistochemistry) PMID:27518316
- Tbx1 (T-box 1): (TS26, RNA in situ) PMID:18082678
- Tfap2a (transcription factor AP-2, alpha): (TS25, RNA in situ) PMID:33460639
- Wnt10a (WNT family member 10A): (TS21, RNA in situ) PMID:38274045; (TS25, RNA in situ) PMID:38274045; 3 more
- Yeats4 (YEATS domain containing 4): (TS25, RNA in situ) PMID:33460639

Further genes annotated to more specific terms (14):
Cdh1, Dusp6, Lef1, Myc, Nectin1, Nectin2, Nectin3, Nectin4, Pcna, Ppp3ca, Ppp3cb, Ppp3r1, Prnp, Wnt10b

Structure: upper jaw molar epithelium
Identifier: EMAPA:17943
Parent terms: is a upper jaw tooth epithelium; is a molar epithelium; part of upper jaw molar
Child terms with annotated genes: upper jaw molar dental lamina (2); upper jaw molar enamel organ (24)
